Disease: nuclear type mitochondrial complex I deficiency 10
Species: Xenopus laevis
Database: Alliance of Genome Resources disease annotations
Description: A nuclear type mitochondrial complex I deficiency that has material basis in homozygous or compound heterozygous mutation in the NDUFAF2 gene on chromosome 5q12.1.
Identifier: DOID:0112075
Synonyms: MC1DN10; NDUFAF2-RELATED DISORDER
Parent terms: is a autosomal recessive disease; is a nuclear type mitochondrial complex I deficiency
Evidence codes: IEA electronic annotation

Associated genes (1):
- ndufaf2.L (NADH:ubiquinone oxidoreductase complex assembly factor 2 L homeolog): implicated via orthology, IEA based on NDUFAF2 (Hsa)
